GO term: DNA N-glycosylase activity
Species: Gallus gallus
Database: Gene Ontology annotations
Description: Catalysis of the removal of damaged bases by cleaving the N-C1' glycosidic bond between the target damaged DNA base and the deoxyribose sugar. The reaction releases a free base and leaves an apurinic/apyrimidinic (AP) site.
Identifier: GO:0019104
Synonyms: DNA glycosylase activity
Parent terms: is a hydrolase activity, hydrolyzing N-glycosyl compounds; is a catalytic activity, acting on DNA
Child terms with annotated genes: mismatch base pair DNA N-glycosylase activity (4); oxidized base lesion DNA N-glycosylase activity (3); alkylbase DNA N-glycosylase activity (1); deaminated base DNA N-glycosylase activity (2)
Aspect: molecular function
Evidence codes: IBA biological aspect of ancestor; IEA electronic annotation

Genes annotated directly (2):
- NEIL1 (nei like DNA glycosylase 1): enables, IEA; IBA
- NEIL3 (nei like DNA glycosylase 3): enables, IEA; IBA

Genes annotated directly: enables, IEA (6):
- MPG (N-methylpurine DNA glycosylase)
- NEIL2 (nei like DNA glycosylase 2)
- NTHL1 (nth like DNA glycosylase 1)
- OGG1 (8-oxoguanine DNA glycosylase)
- SMUG1 (single-strand-selective monofunctional uracil-DNA glycosylase 1)
- TDG (thymine DNA glycosylase)

Further genes annotated to more specific terms (4):
MUTYH MBD4 PCNA UNG
